microRNA set: Tspan12
Species: Mus musculus
Database: miEAA, miRTarBase mature

microRNAs (13):
- mmu-miR-297b-3p
- mmu-miR-670-5p
- mmu-miR-466d-3p
- mmu-miR-466a-3p
- mmu-miR-669f-3p
- mmu-miR-351-5p
- mmu-miR-26a-5p
- mmu-miR-466e-3p
- mmu-miR-669m-3p
- mmu-miR-125a-5p
- mmu-miR-188-5p
- mmu-miR-467g
- mmu-miR-125b-5p
